succinate dehydrogenase (quinone) activity
Macaca mulatta, Gene Ontology annotations

Catalysis of the reaction: a quinone + succinate = a quinol + fumarate.

Identifier: GO:0008177
Parent terms: is a succinate dehydrogenase activity; is a oxidoreductase activity, acting on the CH-CH group of donors, quinone or related compound as acceptor
Aspect: molecular function
Evidence codes: IBA biological aspect of ancestor; IEA electronic annotation

Genes annotated directly (5):
- A0A5F8AHJ1: enables, IEA
- LOC723069 (succinate dehydrogenase [ubiquinone] flavoprotein subunit, mitochondrial-like): enables, IEA
- SDHA (succinate dehydrogenase complex flavoprotein subunit A): enables, IEA | contributes to, IEA; IBA
- SDHB (succinate dehydrogenase complex iron sulfur subunit B): enables, IEA
- SDHD (succinate dehydrogenase complex subunit D): contributes to, IEA
